Gene list: PI3K class IB pathway
Species: Homo sapiens
Database: Enrichr library BioPlanet 2019
Set type: genes taking part in a curated pathway
Resource: https://tripod.nih.gov/bioplanet/

Genes (13):
PIK3CG, GNAI1, INPP5D, KRAS, PDPK1, FZD4, AKT2, HRAS, AKT1, NRAS, PIK3R5, PTEN, AKT3
